# protein-heme linkage

Organism: Pseudomonas aeruginosa PAO1
Source: Gene Ontology annotations
Aspect: biological process
Evidence codes: IEA electronic annotation

The covalent linkage of heme and a protein.

Genes annotated directly (1):
- ccmE (cytochrome c-type biogenesis protein CcmE): involved in, IEA

Identifier: GO:0017003
Synonyms: protein-haem linkage
Parent terms: is a protein-tetrapyrrole linkage
